Gene list: nucleus localization (GO:0051647)
Species: Danio rerio
Database: FishEnrichr library GO Biological Process 2018
Set type: genes annotated to a Gene Ontology biological process

Genes (11):
- dctn1a (dynactin subunit 1a)
- dctn2 (dynactin subunit 2)
- dctn4 (dynactin 4)
- pafah1b1a (platelet-activating factor acetylhydrolase 1b, regulatory subunit 1a)
- pafah1b1b (platelet-activating factor acetylhydrolase 1b, regulatory subunit 1b)
- prkci (protein kinase C, iota)
- prkcz (protein kinase C, zeta)
- si:ch211-207i1
- syne1b (spectrin repeat containing, nuclear envelope 1b)
- syne2a (spectrin repeat containing, nuclear envelope 2a)
- syne3 (spectrin repeat containing, nuclear envelope family member 3)
